Tet2 (tet methylcytosine dioxygenase 2) (part 3 of 4)
Mus musculus, TFLink, small- and large-scale evidence

Targets, continued:
Hmcn1 Limch1 Arcn1 Crls1 Cog6 Pkd2l2 Slc40a1 Caskin2 Usp8 Zc3h3 Gnl3 Ccr10 Anxa7 Trmt61a Kiz Vps51 Park7 Lonp2 Slc13a2 S1pr4 Cd46 Xrcc1 Rab3a Rgs17 Maff
Glyr1 Ankfy1 Cog7 Grpel1 Azin1 Mcee Fam90a1b Nampt Rbbp5 Tomm22 S100a8 Slc25a31 Immp2l Prdx2 Snca Ubash3a Mrpl35 Abcb4 Chi3l1 Hs1bp3 Slc25a24 Gtf3c5 Polr1e Pcolce Edc4
Ska1 Sema3b Sema3e Zkscan3 Mybl2 A4galt Dnai1 Tnfrsf18 Pxdc1 Dffb Shpk Exosc8 Polr2b Dbf4 Slc25a43 Rfxap Ptp4a2 Foxa3 Crispld2 Prpf38b Aph1b Unc5a Lat Samd4 Pgghg
Cntln Cib2 Zc2hc1a Cd5 Arsk Ndufv1 Rnf216 Maip1 Eomes Gpr153 Gtf2f1 Larp4 Ggta1 Ndufa13 Pygo2 Bod1 Pola2 Tirap Rb1 Mob3a Smndc1 1700018B08Rik Polr3g Ska2 Junb
Trmt5 Mt-Cyb Svbp Mycbp2 Gbf1 Eid2 Pcca Pafah1b2 Ncoa6 Bckdha Suv39h1 Hlx Clcc1 Ube2j1 Zbtb22 Amn1 Rab20 Epha7 Olr1 Slc44a3 Zbtb46 Rreb1 Vdac1 Actr6 Gjb3
Wdr1 Itgb8 Gaa Ambra1 Skil Wnk4 Prss44 Rpl36 Atp8a2 Crmp1 Net1 Btrc Rc3h1 Aoah Cox6c Fmnl1 Xylb Gprasp3 Dnajc7 Ppp1r12c Slc27a3 Armc6 Calcrl Trim34a Invs
Dpp8 Elac2 Gsdmd Thsd1 Ccdc68 Ttc28 Stard6 Pard6g Csnk2a2 Fgf9 Castor1 Gpc5 Rrp8 Ypel3 Aldh5a1 Gde1 Mov10l1 Smg8 Ccdc28a 4933408J17Rik Pabir1 Eif3j1 Ddias Itpkb Mipol1
Erp44 Kdm4c Alpl Suv39h2 Efcab6 Anln Kdm5a Snx18 Psmd1 Srgap3 Galc Ercc6 Cdk14 Smad6 Anapc15 Triqk Msrb2 Crtap Plekhg3 Lrrc58 Gng4 Med13 Ppp1r9b Chac1 4930438A08Rik
Bpifb5 St3gal3 Marchf3 Commd6 Dcxr Itih3 Bend7 Gcc2 Wfs1 Atg12 Cttnbp2nl Hrob Mxd1 Eif3d Stx18 Shank3 Spart Nup50 H2bc27 Zfx Bclaf1 Daw1 Ado Aak1 Zcchc14
Sorbs2 Drc4 Cacnb1 Cfap57 Por Cab39 Gm29427 Mmp27 Trit1 Sntb2 Polr2c Ppp2r5c Edrf1 Prss42 Bloc1s5 Pdlim5 Ttc7b Nrxn1 Or5w15 Fam107b Snapc4 Ddx19a Rasef Gnb4 D330020A13Rik
Cox11 Cyp24a1 Phf7 Twnk Ppil2 Kdr Med17 Dnajc22 Kat5 Ampd3 AI987944 Slc9a2 Trav10n Mapk8ip1 Ctnnbip1 Adamts18 Snx8 Gykl1 Fndc4 Btbd2 Piwil2 Gosr2 Nin Pdxk Phf19
Rps12 Cfap58 Rnf114 Fam178b Cap2 Cyb5r1 Stx7 Fam13c Cpb1 Exosc5 Cpne9 Rwdd3 Anks1 Nfya Gm26920 Pidd1 Arid4b Zfp213 Rwdd4a Cdh18 Ubap2l Mtnd3 Gmps Tmem217b Spats1
Sct Morc2a Hmga1 Zscan2 Arvcf Mindy3 Zfp553 Ptbp2 Scg5 Sntg1 Igf2r Klhdc2 Otud4 Atp5f1a Pole Thrap3 Eif2s3x Rnf168 Asic3 Pianp Cd2ap Hsp90ab1 Pole3 Rnf10 Ylpm1
Mrpl39 Epc2 Urod Dtwd1 Xpot Polr1h Hnrnpu Ssbp4 Cbx6 Nr2e1 Acp6 Apbb1ip Esrrg Mypop Aurka Slc9a1 Pcgf5 Fibcd1 Actr1a Hsf2bp Mt3 Drg2 Gale Pkdrej Pdcl3
Pih1d2 Ramp2 Mrps2 Prok2 Slc4a7 Gcnt2 Bpi Hcfc2 Strip2 Phkb Hdac11 Scube1 Tstd3 Dnm1 Ttf2 Map3k1 Trim38 Samhd1 Cep192 Kcnk12 Dnah9 Ugt8a Inafm1 Mtmr9 Spn
Lpar4 Tatdn1 Marchf8 Klhl11 Cldn22 Hspa1b Mnt Arhgap21 Pcdhga9 Odf2 Plat Mdh1b Slc25a3 Itm2b Eda Socs7 Glipr2 Gm43552 Fam131c Dcbld2 Coro1b Tk2 Rfc4 Mis18a Rtraf
Lhfpl3 Aggf1 Kbtbd3 Fras1 Zfp454 Ccnd1 Pigh Tmem151a Rgcc Hsp90aa1 Creb1 Med27 Adsl Ccdc14 Runx1t1 Smc2 Aip Pnpla8 Aplp2 Tmem242 Map2k7 Gm37988 9130213A22Rik Irak2 Camsap2
Tns3 Rspo1 Nudt14 Or13j1 Nfatc2 Arhgef10 Arhgap28 Upf3b Cmtr2 Maml1 Ddx21 Slc30a4 Ubald1 Elovl3 Synrg Micu2 Bltp3a Mettl13 Ier5l Ywhag Tmem237 Pax9 Amer1 Neurl1b Rnh1
Rraga Tbc1d20 Ammecr1 D630036H23Rik Zfp358 Uri1 Pgbd1 Polr1b Irf2bpl Poglut3 Yars1 Polr1d Mycn Mrpl40 Ano2 Cblb Efemp2 Cd33 Kmt5c Zcrb1 Zfp292 Kiss1r Myo1d Efhc1 Ssx2ip
Sympk Acat1 Ddah2 Zfp92 Ppp1r1a Ilk Necab2 Bloc1s1 Hepacam2 Zfp944 Kmt2e Gtf2a2 Ccdc125 Abhd2 Il17ra Sema6b Chst2 Rrp1b Slc9a3 Ccdc34 Prdm2 Cenpk Dsp Tpcn2 Rpl6
Adam11 Pdcd2l Cfap61 Sema6d Smap1 Entr1 Sorcs1 Man2a1 Pttg1ip Ccnb1ip1 Fuom Spring1 Lrba Nudc Bace2 Hspa2 Rbm27 Wfdc17 Ankle2 Nrros Ighj1 Ubqln1 Wdr45b Rab40b Myoz1
Hsd3b7 Slf2 Stx4a Sfxn1 Ikbkb Ly6c2 Sec13 Zfp160 Farsa Rapgef2 Hk1 Pou4f3 Fbxo36 Ipp Naip2 Adgre5 Supt16 Dennd2b Zfp871 Itpr3 N4bp2 Gm527 Fau Dhx9 Pias2
Mocos Ranbp2 Tmem217 Tex15 Mfap1b Nars1 Esr2 Efhd2 Nrdc Galnt9 Ap5b1 Tmem233 Chrm4 Mpc1 Zfp592 Zfp120 Irf5 Faf1 Gsx1 Gabbr1 Add3 Nccrp1 Lmnb1 Cep72 Gcsh
Polr2l Nbeal2 Wwox Hpca Rabggtb Arhgef5 Npy5r Zyg11a D430041D05Rik Dmrtb1 Ccnd3 Pecam1 AA474408 Mtnd4 Pcgf6 Dlat Lrrk1 Gpatch11 Bptf Lime1 Bbof1 Mrpl21 Wdr93 Pacc1 Eepd1
Rtcb Hnrnpab Parp10 Ppp1r2 Hoxa5 Tmx4 Batf3 Tinf2 Cog4 Rab32 Rpn1 Coro7 Snx6 Tagap F8 Tnfrsf17 F3 Col2a1 Rere Far1 Elf4 Pdhx Bmp8a Or7g27 Ppp1r18
Chst8 Mif4gd Prmt5 Plekhg1 Anks1b Cct7 Prxl2b Tesk1 Slc39a10 Lemd1 Tbc1d15 Hpdl Rpn2 Gxylt2 Arhgap23 Ip6k2 Mcrip1 Spmip2 Plxna1 Cacna1d Reps1 E130114P18Rik Rbck1 Slc66a3 Usp14
Vps4a Gprin3 Jkamp Cfap52 Nthl1 Oxct1 Lancl1 B4galnt3 Prm2 Tk1 Slc38a6 Gpr101 Ehmt1 Zbtb3 Tbx5 H2ac4 Tmem62 Acad11 H2az1 Neu1 Trim62 Sycp2l Fsbp Bcat2 Psmd4
Lypla2 Usp9x Zfp853 Mindy1 Cdkn2d Zfp54 Tssk6 Cwc22 Fam161a Gm29394 Zbtb6 Prkd2 Setd3 Tmf1 Rftn1 Sf3a2 Sh3gl3 Il23a Ralgapa2 Rab40c Arhgef15 Tnfsf11 Lmo7 Adam3 Bcar3
Top3a Pdzd8 Galnt13 Sync Fat1 Cdc50b Kat2a Hes6 Kras BC034090 Rtn4r Zfp316 Resf1 L3mbtl4 Thumpd3 Tcf24 Galt Tmem74b Gpd1l Bin2 Idh3a Sart1 Tmem52 Homez Pomgnt1
Laptm4b Mapk7 Kifap3 Inpp5k Lrrc2 Dbn1 Ankrd34b Arrdc2 Ilf3 1810062G17Rik Gipc1 Cers6 Tmem97 Zfp287 Bcas1 Ddx3x Pecr Alg12 Hgh1 Axin1 Rnf43 Dym Ccdc39 Tmem50b Dnah10
Katnbl1 Tmed4 Atn1 Nras Gpr27 Twsg1 C2cd2 Atp2c1 Sdhaf3 Etv4 Shcbp1 Spef1l Rpl31 Slc1a2 Lsamp Trim6 Mapk11 Pccb Nek7 Wdr83os Acsl6 Pdrg1 Slc39a9 Ubxn1 Zbtb43
B4galt3 Plcb4 Drd2 Sh3bp2 Exoc4 Ccdc93 Adk Map4k4 Lrguk Nanog Mydgf Sgpl1 Il12a Anxa5 Khk Lonp1 Pmpcb Tuba4a Gng2 Agbl4 Blm Gstp1 Tspyl4 Scrn2 Snrpb2
Hbp1 Rars2 Lrrc8e Sh3rf3 Bbip1 Hps3 Rimklb Or7a37 Cox5b-ps Zfp652 Rarres1 Rims1 Coprs Ufd1 Ccnl1 Wee1 Cd81 Plk2 Vwc2l Dram2 Gpr107 Slc35f2 Zc3h15 Tnrc6a Antkmt
Rsbn1l Rpusd4 Pou5f1 Maea Dxo Aldh3b1 Dtl Elmo1 Nudt5 Igdcc3 Serinc1 Mfn1 Ino80 Atp1a3 Epo Zfp950 Crtc2 Slc60a1 Mcpt8 Ndufa10 Pax4 Lmo4 H6pd Tefm Exoc8
Crat Synm Rhob Ppp2r2b Slc20a2 Nos1ap Sfmbt2 Slc52a3 Ddit3 Cstdc6 Sdhc Endou Zfp820 Sik3 Lxn Macrod1 Chpt1 Rbms1 Rasgef1b Xrcc3 Cep83 Tnfrsf9 Acp2 Fiz1 Cgnl1
Nkain4 Rwdd2a Eif2b3 Fsip1 Epha6 Ndufb11 Tcf3 Ptpn14 Rad18 Zcchc4 Coq10b Ptgs2 Cenpw Gm5141 Proser3 Pacsin1 Appbp2 Tmcc2 Gstm6 Cpd Evi2b Thap3 D5Ertd579e Auh Lipe
Bsdc1 Ssr3 Purb Xpo5 Asic2 Hmgn2 Afap1l2 Klhl36 Ezh1 Nphp3 Rassf4 Eri2 Rgs7bp Fam53c Dimt1 Mgam Ccdc25 Mrpl49 Ficd Adamts2 Ccdc102a Gpn2 Neil3 Eif3c Mtnap1
Coa7 Tanc2 Pdzd9 Usp45 Cenpv C1ql4 Hpgd Dbnl Osbpl8 Mbd3 Pipox Nopchap1 Cpeb4 Atxn7l3 Atp5me Snx1 Pi4ka Wtip Tbck Adarb1 Bloc1s3 B3gnt7 Diablo Dap3 Eif1ax
Gpt2 Cnot8 Dnal1 Rab11fip3 Lmcd1 Tmem220 Rabl6 Dtnb Pxmp4 Ss18l2 Mab21l3 Necap1 Pomt2 Xndc1 Coch Anapc1 Wdr75 Myl2 Ppp3cb Trim46 Proca1 Slc17a9 Rps18 Pmvk Itgb3bp
Get1 Slc1a4 Ndufaf1 Tor1aip1 Syt5 Pcp4l1 Fam174a Mta2 Fbxl15 Nhsl1 Rnf111 Snai2 Pdcd2 Vwa5a Slc7a4 Pex13 Rrm2 Plscr3 Amhr2 Evl Rrp15 Gm3164 Fabp3 Eci1 Psmd8
Mrrf Cnot10 Ctr9 Srms Neurl4 Tmem216 Map2k6 Tlnrd1 Zfp821 Mkln1 Timm13 Gprc5c Prkar2b Gtse1 Morn1 Zc3h12b Prkcq Rusf1 Gpx2 Sav1 H3c1 Pop1 2310009B15Rik Brap Kri1
Arhgef26 Dnah7a Morn2 Cdc45 Lrp2bp Atp5mg Polq Smarca4 Zdhhc15 Gng7 Gss Lmbrd1 Slc6a21 Nsun4 Shisa5 Vapb Rsrp1 Zxdc Dnajb6 Ttc33 Dnajc4 Mccc2 Ccdc43 Kcnh3 Galnt18
Pcgf1 Mcfd2 Bicdl2 Zdhhc12 Sgsm1 Wasl Gfra2 Tnk2 Ly9 Smim24 1700064H15Rik Rbm46 Grin2c Hmg20a Msantd3 Acrbp Eif2ak2 Arhgdib Afmid Nfib Snrnp200 Sccpdh Dnajc16 Zfc3h1 Tcf25
Gm10699 Bbs9 Mtg1 Unc5b Lztfl1 Trbj2-4 Ankrd45 Rpf1 Paqr6 Pgd Cyp39a1 Chek1 Ftl1 Cdan1 Slc2a1 Zfp959 Atp2b1 Zfp1003 Elk3 Prkrip1 Cdk5rap1 Slc6a7 Mogs Atp13a1 Tmem51
Shisa3 Dzip3 Isca1 Cox6a1 Psmg3 Adgrg1 Hdac7 Kat8 St8sia6 Nfam1 Lars2 Hmgxb4 Gsto1 Tex47 Ppm1a Polh Zfp60 Eed Mob2 Pdpk1 Snx14 Fam228b Adm2 Tmem126a Mxra8
Ldhd Shroom2 Rad9a Slc5a6 Vldlr Syne1 Toe1 Akna Pcdhb6 Spg7 Nrxn2 Dnajc5 Gfus Espn Bmp2 1700029H14Rik Cxxc4 Smtn Map4k5 Meis3 Ablim2 Tsnaxip1 Ppp1r3d Plxna2 Pank1
Prr13 Plk1 Ppa1 Abhd12 Il17d Erbb4 Ctdnep1 Fastkd2 Cep55 Polr1has Egr3 Or4c58 Aqp8 Golph3l Dmtn Bdh2 Gm8281 Eml2 Rnf207 Zfp706 Il4 Akr1c12 Atic Adnp Dag1
Sema3c Cdh3 3110001I22Rik Diaph1 Nsd2 Bpnt1 Rnf125 Il6ra Map3k3 Dclk2 Sema4d Ulk1 Cd93 Tacc1 Ipcef1 Pnpla6 Vwa8 Borcs7 Ankrd6 Ezh2 Smim13 Rad51b Slc38a2 Onecut1 Pdpn
Cep78 Iqcb1 Grid2ip Agbl5 Tbcel Ticam2 Thoc6 Sox12 Bhlhe41 Mdn1 Emc9 Drc5 Eprs1 Or6d15 Serpinh1 Rhod Zfp850 Pi16 Zc3h13 Zfp30 Mgat5b Dpy19l1 Irf9 Uba2 Ccdc177
Psma2 Atxn1 Micall2 Aldh16a1 Topaz1 Ccdc59 Senp8 Ppie Casp1 Iah1 Dlx3 Mgat4a Ltf Taf4b Marchf2 Sdf2 Gm27235 Nckap5 Klhl15 Npas2 Slc31a1 Ccdc137 Anxa3 Fgf10 Atp9b
Bag6 Gnat2 Chchd5 Zbtb1 Ptms Abhd17c Bacc1 Tmem161b Rhpn1 Zfp551 Lmtk2 Cela2a Zbtb48 Ptgs1 Gpx1 Mier3 Ajuba Cdc7 Foxo4 Scn1b Prkn Abca3 Dll1 Wnk1 Gm16968
Prelid3a Rpl13a H2bc7 Tpst1 Uqcc3 Smok2b Larp7 Pld4 Clptm1 Dnaja3 Wdhd1 Adat2 Hint1 Dmrt1 Cers2 Arhgap44 Alk Ide Spop Zfp397 Sirt1 Rccd1 Nlrp4f Msmo1 Glis3
Rpf2 Dus3l Eif3h Ogfod1 Tmem11 Gps2 Commd5 Zfp597 Mtmr3 Nop53 Spag9 Lst1 Ift25 Ralgps2 Pebp1 Inip Mapk1ip1l Plekha2 Tsr3 Angpt2 Dzip1l Slc24a3 Abcd1 Aifm1 Maoa
Surf2 Cdcp1 Cct4 Numb Fam53b Phyh Rpp25 Fasn Scn5a Gm20661 Map3k9 Anapc5 Bin1 Fign Ubqln2 Dcbld1 Sharpin Get3 Enah Fitm2 Nbr1 Plppr4 Taf11 Atp5po Klhl17
Zbtb8os Ttll1 Vmac Pacs2 Simc1 Slc1a3 Appl2 Plpp2 Pcbp4 Fbxl14 Tapbpl Sltm Zfp420 Mplkip Gnpnat1 Hc Pank3 Ccdc66 Aspscr1 Snurf Ghsr Kl Kirrel1 Ltc4s Wdr54
Comtd1 Dscc1 Nat8f2 Dnajc14 Fmn2 Gse1 Megf8 Podn Tubb2b Drg1 Zdhhc6 Rab29 Mccc1 Ddx25 Ltn1 Kcnb1 Shb Lyset Radx Slc30a2 Ccdc61 Gar1 Emilin3 Ccdc33 Myo1f
Gdnf Ndufb6 Or9a7 Phlpp1 Pepd Fbxw11 Inka1 Boc Srrm2 Setx Acap1 Pnck Tyw3 Tbp Krabd3 Fam181b Card6 Rcc1l Tmprss13 Cep250 Npcd Pa2g4 Ubxn10 Metap1 Chp1
Rwdd2b Cpne7 Vangl1 Marchf5 Cnksr3 Prima1 Grm1 Tvp23b Zfp423 Slc12a8 Ebag9 Itga1 Zrsr2-ps1 Arv1 Utp18 Ap2s1 Jakmip2 Hddc2 Slc17a7 Plek Ubox5 Kctd2 Cd1d1 Serpinb6c Fblim1
Vax2 Zscan26 Crip2 Tsc1 Fam185a Slc4a5 C1d Adam15 Trp53rkb Nfrkb Srgap1 Smarcd3 Gm49486 Zc3hav1l H2-M5 Tmem161a Ndufs3 Eef2k Emd B230217C12Rik Dalrd3 Slc7a3 Imp4 Crhr1 Ankrd50
Tuba1c Dapk3 Zfp568 Fam114a1 Pomt1 Wdr24 Scaf11 Reep2 Trav13n-4 Grin2a Faxc Mok Chrna7 Wnt3 Ppp1r14d Dtx2 Zfp764l1 Amigo1 Sptan1 Ggnbp2 Ggps1 Lsm8 Asb3 Tmem222 Sox1
Ganc Mpst Bmp6 Rec114 Zfp442 Tmem179 Zfp688 Plcxd1 Dennd2c Isl1 Ubiad1 Sos1 Exoc7 Etv3 Bbc3 Thsd7a Pcmtd2 Cep112 Ep400 Arfip2 Vps37d Atl3 Mtcl3 Nup85 Rtf2
Sned1 Bbs12 2610318N02Rik Stambp Acadl Rnf128 Faap100 Pank4 Rom1 Ccs Pnpo Rcan2 Tmem240 Kdf1 Ccdc74a Fbxo11 Rspry1 Snx13 Mrm2 Creld1 Ppm1n Atrip Dhx29 Slc35f5 Hyi
Ppfibp2 Foxn4 Pycr2 Slc15a3 Fbln7 Slc6a14 Cdk20 Tmtc3 Esyt3 Apip Dusp1 Stard10 Sco2 Mphosph9 Pgap4 Hagh Eif1ad Rad54b Glod4 Serpine1 Zfp1006 Gpr157 B9d1 Gm42791 Tekt1
Hsp90b1 Jade3 Gmfg Smad1 Mapk4 Luzp1 Tmem154 Snip1 Pigc Pbld2 Rbm4 Wdr44 Fhl4 Coa5 Rcbtb2 Ap1m1 Hspg2 C2cd5 Clba1 Tmie Bcam Noxo1 Mtnr1b Shisa7 Cacna1e
Cct2 Hopx Stk40 Tmem71 Ppil3 Or5w22 Fkbp5 Cdc42se2 Cfh Sin3b Col6a6 Ikzf3 Tmem67 Fntb Il1rn Scai Tcp11l2 Psmc3ip Epha3 St6gal1 Mamstr Gm10840 Nrp2 Elp2 Ccdc50
Nefm Med14 Mlana Spryd3 Psmg2 Spire2 Or10ad1b Tmem219 Ncf2 Steap2 Unc13a Vsx2 Ppp1r12b Lcp1 Zkscan16 Vezf1 C2cd4c Rnf169 Prp2 Gm9936 Abcf1 Them4 Selenow Jmy Hecw2
Nt5m Pnpt1 Hmmr Nmral1 Tyw2 Brf2 A530064D06Rik Acaa1a Tmem245 Pllp Tmem263 Prpf18 Nkapl Dennd2a Commd1b Rbm22 Zkscan2 Actn2 Maf1 Pmm2 Sort1 Ralgapb Susd2 Bora Heatr6
Atg4c Sephs2 Plxdc2 Rnf208 Kif18a Mgll Trank1 Jpt2 Efcab14 Fam227b Zfp65 Cbl Ndufa2 Clxn Defb30 Nrip3 Gimap1 Nr2c1 Baz2b Lss Gla Elmo2 Casp9 Nagpa Slc39a13
Ppp1r14b Syndig1 Irf2bp1 Ehd4 Dll4 Pcyt2 Mlf1 Zfp984 Ctbp2 Commd3 C130050O18Rik Gcm2 Ppp1cc Tubb4b Tfeb Ebf4 Pcdh18 Znrf1 Insr Dnase2a C1ql1 Gpatch4 Opa3 Tpst2 Pnpla7
Tgfa Sox15 Fam163b Aanat Cdhr1 Oasl1 Syt1 Gpsm1 Yif1b Ang2 Eftud2 Pam16 Aatk Fam229b Tst Fxyd4 Fzd9 Trappc12 Dmrta1 Dcaf6 Polr3a Arl2 Gclc Rnf139 Tmem185a
Coq5 Rft1 Calcr Pde5a Ms4a6b Cldn19 Ube4a Hmgb1 Isoc1 Cdc42se1 Zfp280d H2-T23 Sohlh2 Ap1ar Src Nr4a3 Parp3 Ulk4 Prpf4b Gemin2 Cyth2 Npepl1 Ffar2 Fth1 Plekha8
Elac1 Pacsin2 Ttll4 Pex10 Dlgap4 Dnajc12 Cd68 Pcdhac1 Cysrt1 Inpp5f Ankle1 Pid1 Zfp810 Cep164 Sergef Usp22 Eif4e1b Parp9 Btaf1 Psmb3 Rims2 Rpp14 Ppid Cit Ormdl3
Casc3 Rplp0 Nedd1 Nectin1 Zw10 Efna2 BB019430 Cox17 Mkrn1 Nrep Cox6b2 Trim65 Prmt3 Prkaca N4bp2l1 Nfx1 Tbc1d22a Tent2 Tmem171 Pex6 Vhl Psmg4 Accsl Vps9d1 Eif2d
Klf8 Rcsd1 Mfap5 Clec2e Etfdh Smurf2 Pde10a Timm44 Hipk4 Hnrnpdl Pex7 Ppargc1b Pdzd4 Gbe1 Arl14ep As3mt Fam114a2 Sbds Sclt1 Leo1 Apobec3 Cfap69 Dph6 Upf3a Snrpg
Tacr3 Ccn3 Zfp948 Tamm41 Themis2 Tbc1d31 Gch1 Pak3 Rsl1d1 H1f10 Ehf Cox7a2 4930519P11Rik Tmem248 Phf21b Bcl11a Nek6 S100a3 Hmgxb3 Vps8 Ddx24 Chrdl1 Trim2 Hirip3 Tax1bp1
Igdcc4 Fmnl3 Pomp Pou2f2 Gm10722 Osbpl9 Dhx40 Det1 Tnf Atp4a Ipo9 Fdxacb1 Rbpms2 Fads1 Ermard Xpc Lztr1 Stag1 Hoxa9 Slc37a1 Exosc7 Drc11 C8b Itfg1 Upk2
Spats2l Npnt Phf20 Fbxo34 Clk1 Fam91a1 Erp29 Ak5 Stk25 Map2k2 Ephx2 Hoxc13 Foxh1 Cpeb2 Sp6 Camkv Hspbap1 Rpl13 Dnajc30 Zfp868 Iscu Ywhaq Tmem243 Lrrc20 Klra5
Utp25 Trappc4 Pura Alg10 Picalm Mthfsd Ppp1r21 Mamdc4 Opcml Sdhb Fem1b Tbc1d4 Nmt2 Larp1b Bard1 Reep3 Dpm1 Casp6 Hsh2d Rpl29 Slc6a8 Cfap77 Akap12 Tnfaip8 Rtn2
Atxn2l Phactr3 Sgk3 Ndufs4 Arl5c Pik3c3 Sc5d Fkbp7 Nr6a1 Uchl1 Trim23 Timp4 Polr3h Sash3 Nudt9 Cobl Glce Hip1r Zfp260 Ubr2 Ptprz1 Carmil3 Bfsp1 Stk38l Aldh7a1
Apba3 Akr1c19 Zmym6 Plod1 Caskin1 Ttc5 Tia1 Cap1 Tma7 Msn Dnaaf4 Acads Mapt Nhlrc2 Nlgn1 Carmil1 D130043K22Rik Zfp119a Bhmt2 Pigq Adss2 Nwd2 C1ra Serhl Hint3
Mthfd1l Lsr Camk2a Unc5d Slc43a2 Mtmr4 Abcf2 Cep128 Luzp2 Hrh1 Sestd1 Dennd1b Tollip Scmh1 Pir Syce1 Mmut Dll3 Krt10 Arhgap20 Snx33 Gpr176 Kidins220 Kcnq1 Stk11ip
Porcn Twf1 Med4 Gas2 H2-K1 Acsf2 Trbv1 Fmc1 Natd1 Zng1 Cbr4 Vps36 Mgme1 Igsf9 Ndufa1 Arhgef17 Abca1 Plxnb1 Elp4 Avil Zfp40 Pgm3 Usp3 Nup42 App
Eif2ak3 4930408O17Rik Tceanc2 Abhd5 Sprn Emg1 Abcd4 Ddx17 Zbed4 Nell2 Lrp5 Rxrb Gapdh Ctf1 Map2k5 Egr1 Mtor Rfx5 Tmem128 Armcx1 Yif1a Pigw Slc28a2b Mblac1 Ccnf
Cmc2 Kcna3 Guf1 Dync2h1 Gcc1 Kif5a Tmed9 Dpysl2 Akirin2 Rnf5 Notch3 Sh3tc1 Gm42957 Vps4b Zbtb41 Fndc11 Nox4 Ovol2 Inpp5e Sel1l Nacc2 Magt1 Acvr1c Eif2a Setd6
Fam98b Trim39 4930404H24Rik Eif2s2 Ssr1 Tac1 Abcc4 Sall4 Irag1 Cdc14a Nucb2 Nit2 Prkd3 Ergic1 Marchf10 Ldlr Ppm1e S100a16 Entpd6 Ddx27 Pwwp3a Prkab2 Tnfaip8l1 Kdm4b Arid3a
Mib2 Aasdh Uqcc5 Brca2 Trip10 Fcnb Dusp19 Rilpl1 Oprk1 Plekhg5 Sdha Ltbp1 Ruvbl2 Dgkd Med12 1810010H24Rik Fbn1 Hexd Gle1 Kyat3 Poli Trp53 Bub1b Mest Nrg4
Pot1a Psmd5 She Iba57 Tmub2 Nolc1 Ak2 Lrp12 Zfp268 Cfap263 Mat2a Nudt6 Zc3h12c Plcxd2 Ift22 Tmem273 C1galt1 Hexim1 Ppard Impa2 Nek2 Zbp1 Gmeb2 Cadm2 A330017A19Rik
Ccnl2 Ppp2r2a Nipsnap2 Muc1 Mb21d2 Gm3558 Pitpnm3 Psmg1 Cnppd1 Rfc5 Stxbp5 Cfl1 Cyp4v3 Brcc3 Rab5if Slc30a3 Klf2 Zic3 Usp49 Zfp677 Aven Ppp1r3c Mcf2 Sfr1 H2-Q10
Ptprk Nrn1 Bcas2 Dhx32 Shroom3 4930550C14Rik Lyzl1 Ckap5 Acp7 Dclk1 Dcst1 Nck1 Zwint Btbd3 Smc5 Uros Dusp7 Zfp746 Mapk6 Fzd3 Tnfsf9 Bean1 Pex11b Taok1 Hoxb1
Mapkapk2 Hcar2 Hsd11b1 Zc4h2 Tob2 Adgb Bsn Pmepa1 Fam81a Bicc1 Pard6b Polr3k Ggt1 Prr19 Nwd1 Ppil1 Rab27a Fhip2b Myo5b Cdc14b Dars1 Tyro3 Ap2b1 Ano9 Spag4
Rhcg Nsun3 Ywhab Cotl1 Alg2 Atp9a Prkch Srsf2 Gria2 Ccdc90b Nectin3 Gabrq Fam161b Lama3 Ercc5 Tfdp1 Dnajc25 Nudt21 Chst15 Khdrbs2 Zfp639 Nkx1-2 Tsacc Tradd Dnajc17
Yme1l1 Actn3 Kcnip3 Lrrc41 Nipsnap3a Nacc1 Psmb7 Hypk St6galnac4 Gm10718 Caap1 Carf Catsperg2 Slc35g2 Szrd1 Top6bl Nap1l1 Prkar1a Brd10 Fa2h Kcnh1 Nptxr Tank Tinagl1 Ppp1r36
Hnrnpd Erap1 Egln1 Hk3 Pgrmc2 Supt3 Tceanc Fgf15 Eif2b4 Ralbp1 Tcerg1 Dnah14 Fkbp1b Col4a3 Tmem45b Trim9 Dnaja4 Aimp1 Lpar5 Mras Nfkbil1 Etnk1 Phf13 Map2 Gdf9
Psmb5 Vipas39 Papolb Cdk19 Txlng Tedc2 Psmd2 Kcnip2 Rasa1 Bcl7b Lancl2 Spata24 Ube2e2 Entpd1 Frmd5 Slc8a2 Thap7 Lsm4 Polk Elob Efhb Pkn1 Stard4 Chchd3 Dab1
Rgs19 Gnai3 Gadd45g Pon3 Ect2l Lbhd1 Zfp622 Dhx57 Arl5b Nsdhl Insc Slc25a45 Ap3s1 Usp31 Efl1 Clhc1 Grip1 Gabarapl1 Gsap Rars1 Slc6a11 Lgals3 Ubxn2a Uqcrfs1 Lrrtm1
Arsb Cdipt Rab3gap2 Mxi1 Pcif1 Tagap1 Tbl3 Adcy3 Srebf1 Lonrf3 Dppa4 Ddx39a Abca7 Dram1 Cadm4 Prps1 Pnp Ankrd33b Zfp938 Fchsd2 Stoml2 Ttll10 Ppp6c Trav4-4-dv10 Churc1
Secisbp2l Nktr Tmem192 Nudt1 Tmem119 Dennd5b Arrb1 Epg5 Nabp2 Cd28 Unc50 Irs1 Rap1b 9030612E09Rik Serpinb12 Psmc1 Zfp148 Gm20449 Rnf11 Nalf2 Fgf4 Tnpo2 Mbd2 Asz1 Hnrnpm
Orm2 Snx16 Gm9945 Brpf1 Wfdc3 Ms4a5 Phyhd1 Dpf1 Ogfod2 Syde2 Celsr3 P3h4 Gng12 Hormad2 Gpat4 Slc7a2 Fbxw10 Duoxa2 Mmp25 Kdm7a Fsd1l Nat8f4 Nup35 Mettl2 Mrps10
Derl2 Ints7 Phkg2 Rnf26rt Slc25a36 Setmar Zbtb26 Cox7b2 Gfer Defb29 Arhgef37 Ccdc117 Asf1a Hp1bp3 Il17rb Vars1 Cd320 Gucy1a2 Mtfp1 Chn1 Unkl Carnmt1 Hpn Nol4l Atp6v1h
Lrif1 E2f1 Gm49342 Cx3cr1 Calu Samd14 Serpina3i Ptdss2 Gpr55 Gm43517 Tc2n Dhrs7 Hook3 Sar1a Il10ra Gbp8 Gjd3 Sult2a4 Bnc2 Gabrg3 Cln3 Grin3a Plppr5 Gatad1 Lgmn
Or2f1b Dgcr2 Sowaha Blvrb Ctnnb1 Gstm7 Sobp Snx11 Kifc5b Zmat4 Tmem221 Kifc3 Zfp975 Mavs Dnajb1 Ripk2 Ubl3 Tle4 Kansl3 P3h1 Stk16 Aph1c Sacm1l Mcrs1 Crygs
Rabgap1 Gramd1a Tubb2a Cep70 Aste1 Siah1a Nsrp1 Tcaf1 Atg4b Itgb3 Mrtfb Brox Akr1b1 Tmem209 Slc23a4 Dus4l Iqcg Crtc3 Rgs7 Atp6v1d Gm12258 Trem2 Krtap4-27 Tfrc Recql4
Dcakd Knl1 Cyth4 Cks2 Rab3c Golga2 Zfp954 Mcemp1 P4ha1 Canx Kiaa0100 Trrap Bmpr1a Polr2k Smad3 Lyg1 Dtx1 Tmem132c Tmem235 Shq1 Or12j3 Cebpz Dip2a Rpgrip1 Hps5
Atf7 Rxfp3 Itga2b Cdk12 Scml4 Palld Pde4dip Adora2b Nosip Afp Chst14 Fbrsl1 Igsf11 Fbxl6 Abcd3 Tdrd5 Npy Capn1 Smdt1 Oxa1l Mettl28 Ednra Ifitm7 Zfas1 Phf8
Pdlim1 Pi4kb Ddx52 Lrfn4 Rab36 Glipr1l1 Txnrd3 Mael Tbc1d2b Pced1a Nphs1 Akr7a5 Vopp1 Celf3 Selenoo Cyb5a Sycp3 Lix1l Gpatch2l Bfar Arhgef4 Dmc1 Uqcr11 Aldh18a1 Lrp4
Nrsn1 Ciart Gm8108 Oser1 Icmt Ndrg2 Kbtbd8 Clic1 Trip13 Ago2 Ccdc112 Stt3b Ap4s1 Exoc2 Timm9 Scamp4 Slc25a42 Cyyr1 Trbv31 Zmpste24 Cnrip1 Rev1 Galk1 Chmp1a Tex30
Speg Lypla1 Iqcc Tecr Smap2 Acsl1 Ppp1r16b Ppp2r1b Ptf1a Wnt9b Slx4 Tmbim1 Taf3 Nsd3 Pclo Bmpr2 Mrpl33 Foxs1 Rsrc2 Cerk Raver2 Tmem54 Clstn3 Vcpip1 Rassf8
Nags Nde1 Med21 Deup1 Apex2 Smim11 Cntn5 A930003A15Rik Pm20d1 Zfp804a Zfp605 Rubcn Rnf144b Kctd3 Gm266 Eipr1 Celf6 Drc10 Hpcal1 Med10 Dapk2 Prr12 Lrriq3 Nxt1 Sdf4
Zfp386 Oas1c Mtcl2 Nlrc3 Mbtps1 Vamp8 Soat1 Snx9 Zfp623 Setbp1 Mia3 Adam32 Mapk8ip3 Rab4a Trip12 Cav1 Cryl1 Spats2 Surf4 2210016L21Rik Orc2 Pfas Cdc42ep4 Steap3 Bmpr1b
Havcr2 Spata32 Fam124b D630045J12Rik Nkiras1 Sh3pxd2b Atf4 Satb1 Wdr91 Slc7a10 Krcc1 Krt87 Lmf1 Atxn7l1 Ndufv2 Babam2 Coq8a Itpk1 Armc8 Pramel12 Syt11 Rubcnl Retnlg C1qtnf1 Dnajc21
Nob1 Zfp729a Dmrt3 Daglb Foxj2 Atp11a Anapc4 Klhdc3 Sox13 A630095N17Rik Gm10715 Rfc1 Samd13 Mars1 Lpcat4 Dmd Prickle4 Il1r2 Fsip2 Zfp64 Cers5 Gtpbp3 Klhl12 Ap3m2 Gm28557
Cstf2t Magi1 Prkaa2 Nenf Dnaaf5 Hp Dio3 Srpk2 Ms4a4c Mroh6 4921504E06Rik Dok4 Prune1 Mettl9 Flrt2 Frem2 Gm16253 Gpa33 Prkcsh Evpl Tfap4 Ptpn13 Rad51ap1 Ano8 Nxpe3
Tbc1d13 Mipep Manba Polr2e Trh Spp1 Zfp422 Rassf10 Mfsd6 Crbn H1f1 Ap1s1 Ass1 Tnfaip8l3 Kalrn Lclat1 Nbeal1 Zfp784 Cdc37l1 Tmem200a Tsc22d2 Snn Gramd1b Pilra Ppat
Llgl2 Marveld2 Cables2 Tom1l1 Gemin7 Sh3bgr Lcorl Ighv1-50 Tbc1d5 Flnb S100pbp Wwc2 Casp7 Abcc1 Fam204a Akap1 Clcn5 Rab15 Ecsit Gxylt1 Kcnc4 Slc25a39 Rala Atg101 Phf20l1
Gm5134 Slc35e4 Henmt1 Ten1 Otud5 Fxn Tgfbrap1 Os9 Pnma2 Gatad2a Crb2 Pycr1 Chmp2a Ptpn21 Hoxa10 Bdp1 Ccbe1 Dnajc6 Hsd17b12 Nsmf Prodh Gpr137 Chd1 Cldn10 Zp3
Sparc D8Ertd738e Plcb1 Arrdc1 Cage1 H2ac6 Nxf1 Slc2a4 Pskh1 Dab2 Gpr155 Gtpbp1 Tmc5 Parg Mettl23 Igf2bp3 Nek3 Pla2g12a Pde4d Pgap3 Cep19 Cct6b Cyth1 Gtf2h2 Epha1
Tle1 Zmynd11 Sfrp1 Usf1 Kat7 Crlf2 Tjp1 Ttc21b Tpd52 Adam10 Ammecr1l Kdm3a Dctn2 Nisch Accs Mtdh Tulp1 Gpr139 Eml5 Ecscr Bmf Adrm1 Bola2 Klrg2 Ginm1
Slc7a6 Glrx3 Efnb3 Pcdhgc3 Sub1 Wdr6 Stx12 Sulf1 Phox2b Med9 Atl1 Kat6a Gm2a Trappc9 Clps Hspb1 Catsper2 Phactr2 Hpcal4 Mrpl57 Il13ra1 Grk3 Wdr31 Kcnk13 Ctc1
Snx30 Homer3 Tulp3 Snupn Fig4 Nuak2 Ak6 Alg5 Ahsa2 Dpp3 Tpm1 Camk2g Cmtm6 Fbxo32 Gsr Scube2 Smim14 Bag3 Ntn3 Aldh4a1 Ttll3 Hs6st3 Msantd1 Yy1 Tlr9
Amph Zfp958 Ube2a Cfap44 Zfp566 Ptpa Eng Grk4 Itgb2 Adamts17 Fads6 Ankib1 Drd1 Kyat1 Mrpl41 Egln3 Fn1 Desi1 Arl10 Trip11 Rnf115 Orai2 Msh6 Cdc5l Klhl35
Lrfn1 Fbxo33 Zfp90 Vwa5b1 Gnao1 Gpr37 Ndufb7 Saraf Ccng2 Tusc2 Tex22 Ptpdc1 Arl15 Mpdu1 Chmp4b Zfp408 Arl6ip5 Ptbp1 Ssna1 Wfdc10 Tspan3 Nhp2 Sh3kbp1 Naa15 Myo5a
Fat4 Tmem68 Tmem116 Ccdc40 St6galnac2 Pdxp Bdh1 Baiap2 Yeats4 Mrpl43 Hsf5 Syne4 Dap Gorab Brd3 Mrpl42 Noazfp Ube2o Auts2 Gpr183 Ttc19 Sla Tpm3 Maged1 Fmr1
Slc17a6 Lrrc63 Ascl4 Slc7a6os Ccnt1 Ndufb2 Kbtbd6 Ptma Prkag2 Col4a1 Qser1 Rab7 Pld1 Arfgap3 Dynll1 Ubac2 Hexa Cdc6 Mien1 Sfxn2 Fhl1 Tgfbi Btg1 Pofut1 Sgsm2
Zbtb11 Pabir2 Bloc1s2 Hcn4 Tmem38a Arf4 Cenpl Depdc7 Zfp994 Raf1 Fundc2 Srsf6 Celsr2 Ifnar1 Lman1 Aplnr Acox3 Ubp1 Igfbp4 Cpxm1 Ap1g1 Psme3 Clcn6 Gm21981 Tgm2
Msl3 Ptger2 Ddx56 Psmb6 Tcea2 St8sia5 Pim2 Kank4 Tuba3a Cracd Sh3bp1 Bcl6b Xrn1 Ggt7 Rabepk 4930522L14Rik Hectd4 Fcho2 Arhgap22 Man1a Mpv17l Tmem200c Agrn Wdr33 Iqck
D430019H16Rik Ephx4 Lilrb4a Tmem170b Thumpd2 Fcho1 Tmt1a Zfp335 Cmya5 Gm4131 Mief2 Meig1 Cr2 C1qtnf2 Mfap3l Traf2 B4galt4 Phldb3 Rasal2 Smc3 Pisd Ppp1r3b Arpc4 Tmem129 Pgpep1
Npc2 Capn9 Myorg Usp46 Sall3 Loxl4 Syt14 Siral2 Trp53inp2 Cbfa2t2 Ncoa1 Pcdhga6 Mprip Rps25 Ncs1 Hadh Mdk Ly6g6e Sqstm1 Ccdc85a Fbxo8 Oprm1 Vash1 Zfp451 Rnf182
Pglyrp1 Angptl3 Gem B3galt4 Spred3 Lamtor1 Chadl Nubp1 Tcp11 Kcnd3 Fam117b Rpap1 Zmym4 Slc16a13 Rhoa Nvl Gm42878 Hoxa7 Med25 Dlgap3 Rasgrf1 Knop1 Ppp1r26 Zmynd12 N4bp1
Bace1 Sprtn Brme1 Eeig2 Huwe1 Luc7l Ccl24 Tmem70 Dazap1 Gm21974 Suclg1 Azi2 Lmtk3 Selenov Cog5 Zscan20 Aldh1b1 Cars1 Taar2 Ier3ip1 Adcy8 Igsf9b Bhlhb9 Hps4 Ipmk
Abcc2 Radil P4htm Glcci1 Ddx20 Trgv6 Pum1 Kif2a Scnm1 Cgrrf1 Ankrd48 Mterf4 Aida Oscar Itgb5 BC025920 Pars2 Ngp Tbc1d10c Ndrg1 Cep57l1 Ctnnal1 Chordc1 Igf2bp1 Kitl
Jmjd4 Emc7 Dnm2 Foxm1 Apod Cenpc1 Rbbp4 Fbxw2 Ptcd1 Bri3bp Arl11 Mapkapk3 Cenpm Zbtb7b Mutyh Wnt5b Map2k3 Adam17 Tmem45a Epdr1 Trpm7 Akt1s1 Fhl3 Fam78b Zfp811
Fcer1g Pla2g6 Vamp2 Cpeb1 Rnf121 Gm11175 Tfec Wnt11 Guk1 Cd180 Vav2 Dact2 2310034G01Rik Slc11a1 Naa50 Sec22c Farsb Mon2 Pdf Rnf141 Smn1 Cpne2 Zfp942 Lrg1 Hint2
Shisal2b Rab6b Lgr4 Ddx39b Grin2b Dctpp1 Cox7a1 Rabif Tomm20l Nbn Foxn2 Aire Eif2b2 Fgfr3 Syt7 Plod3 Zbtb17 Crebl2 Iqce Myl6 Nmbr Prrc2c Pds5a Card9 Rph3a
9130008F23Rik Csnk1g1 Top1mt Arl8b Ppp4r4 Cdkn2a Bcl9 Abhd13 Kcnt2 Uggt1 Dennd4c Diras2 Ccdc97 Xkr6 Sv2b Cyth3 Rnft1 Ppfibp1 Mroh1 Col11a2 Prpf6 Abcb10 Uba52 Slc4a3 Cacna1b
Rnase4 Snx7 Zbtb34 N4bp3 Cabyr Dact1 Strn3 Trmt1 Wwp2 Smoc2 Erich6 Eri3 Eif4ebp2 Zfp790 Psmb1 Mrpl3 Sgo1 Prxl2a Atat1 Zbtb32 Rwdd1 Lrrcc1 Mthfsl Cdh1 Cyp2s1
